# negative regulation of mitochondrial membrane permeability

Organism: Homo sapiens
Source: Harmonizome dataset GO Biological Process Annotations 2025
Set type: biological process
Association: gene-biological process associations from curated gene annotations
Measurement: association by literature curation

Any process that decreases the frequency, rate or extent of the passage or uptake of molecules by the mitochondrial membrane. (Gene Ontology, GO_0035795)

Genes (13):
- SLC35F6 (solute carrier family 35 member F6)
- BCL2L1 (BCL2 like 1)
- BAK1 (BCL2 antagonist/killer 1)
- SLC25A5 (solute carrier family 25 member 5)
- SLC25A31 (solute carrier family 25 member 31)
- HSPA1A (heat shock protein family A (Hsp70) member 1A)
- MPV17L (MPV17 mitochondrial inner membrane protein like)
- ACAA2 (acetyl-CoA acyltransferase 2)
- SLC25A6 (solute carrier family 25 member 6)
- FZD9 (frizzled class receptor 9)
- TMEM14A (transmembrane protein 14A)
- ARHGAP11B (Rho GTPase activating protein 11B)
- SLC25A4 (solute carrier family 25 member 4)

Link: http://amigo.geneontology.org/amigo/term/GO:0035795
